# angiotensin receptor activity

Organism: Bos taurus
Source: Gene Ontology annotations
Aspect: molecular function
Evidence codes: IBA biological aspect of ancestor

Combining with angiotensin to initiate a change in cell activity.

Genes annotated directly (1):
- MAS1 (MAS1 proto-oncogene, G protein-coupled receptor): enables, IBA

Further genes annotated to more specific terms (2):
- AGTR1 (angiotensin II receptor type 1)
- AGTR2 (angiotensin II receptor type 2)

Identifier: GO:0001595
Parent terms: is a G protein-coupled peptide receptor activity
Child terms with annotated genes: angiotensin type I receptor activity (1); angiotensin type II receptor activity (2)
